blood protein disease
Homo sapiens, Alliance of Genome Resources disease annotations

Hematologic diseases caused by structural or functional defects of BLOOD PROTEINS.

Identifier: DOID:620
Synonyms: blood protein disorder; blood protein disorders
Parent terms: is a hematopoietic system disease
Child terms with annotated genes: sickle cell disease (37); dysgammaglobulinemia (18); protein S deficiency (2); agammaglobulinemia (39); antithrombin III deficiency (1); protein C deficiency (2); Hypoproteinemia (1); Paraproteinemias (104); Hypergammaglobulinemia (11)
Evidence codes: IAGP association of genotype and phenotype; IDA direct assay; IEA electronic annotation; IEP expression pattern

Associated genes (11):
- REG1A (regenerating family member 1 alpha): marker, IEP PMID:10348814
- ALB (albumin): implicated, IAGP PMID:7937781; IAGP PMID:20603593; IDA PMID:9034259 | implicated via orthology, IEA based on Alb (Rno)
- RPS6KB1 (ribosomal protein S6 kinase B1): implicated via orthology, IEA based on Rps6kb1 (Rno)
- GH1 (growth hormone 1): implicated, IDA PMID:10923500; IDA PMID:11986720
- LIPC (lipase C, hepatic type): implicated via orthology, IEA based on Lipc (Rno)
- A2M (alpha-2-macroglobulin): marker via orthology, IEA based on A2m (Rno)
- APOA1 (apolipoprotein A1): implicated via orthology, IEA based on Apoa1 (Rno)
- HP (haptoglobin): implicated, IAGP
- B2M (beta-2-microglobulin): implicated, IAGP PMID:16549777
- IL17F (interleukin 17F): implicated, IAGP PMID:36483566
- KNG1 (kininogen 1): implicated via orthology, IEA based on Kng1 (Rno)

Further genes annotated to more specific terms (181):
MVK NOTCH2 CYP2C19 CFB TNFRSF11A SLC39A7 EXOSC2 ACE HMOX1 CDKN2A DSG2 ICOS ROBO1 CCN1 NOS3 ABCG2 SPI1 CFHR1 CYP1A1 CHI3L1 GSTT1 SERPINC1 STAT6 BCL2L10 SERPINE1
ADA NONO XRCC5 MIR17 POLR1G CBX7 CTTN ERCC2 CD40LG IL10 CD81 IL21 APTX H19 HK1 IL4R XDH MTRR ABCB1 GSTP1 CCND1 CD79B XPO5 MAF HMBS
SEL1L TSLP CD36 CD46 NFKBIA IL21R PECAM1 NPPB MEFV NEFH MTHFR CD79A CXCR4 NRAS CTLA4 ADA2 RBP1 BLNK HLA-DQB1 IKZF1 CR2 PML IRF8 SLC4A1 TNFRSF10A
DOCK8 IFNL3 HBE1 PON1 MTR SPTA1 CRP ALAD MYD88 RANBP2 F3 GSTM1 GPX1 KRAS TYK2 TNFRSF17 PRKCD STAT3 IL1A OAS1 IL6 TYMS FCGR3A HFE IGF2R
CD86 GPX3 TNFRSF13B TGFB1 LRRC8A BCL11A HYOU1 ERCC1 FCGR2A CCND3 SEC61A1 PIK3R1 DCLRE1C IL6R FTO TERT GCH1 IKBKG CXCL10 ICAM1 EPHX1 IGHM SH3KBP1 NFKB1 VEGFA
IGLL1 LIG4 TNF CD40 DIS3 TNFRSF13C CBL TFRC PRAME MET APOB BTK NOX1 SOD2 ACKR1 ZNF341 C3 FLT3LG XRCC4 IL1RN SPP1 FGG CD19 AICDA PGF
IL6ST NFKB2 SPARC F2 MIR320A CCND2 PF4 TP53 MIR155 IFNG XRCC3 HBA2 UNG PROC LRBA TCN2 FASLG HBG2 MBL2 APOE PROS1 TFPI IL1B IRF2BP2 IFNL4
IRF4 ENG HBB NQO1 MS4A1 TCF3
